Intervertebral Disc Disease
Rattus norvegicus, Rat Genome Database disease ontology annotations

Identifier: DOID:9000585
Synonyms: IDD; INTERVERTEBRAL DISC DISORDER; THBS2-RELATED CONDITION
Parent terms: is a degenerative disc disease
Child terms with annotated genes: Intervertebral Disc Displacement (18)
Evidence codes: IEP expression pattern; ISO sequence orthology

Genes annotated directly (11):
- Aspn (asporin): ISO from CTD; ISO from OMIM
- Bdnf (brain-derived neurotrophic factor): ISO PMID:37888810
- Ccr2 (C-C motif chemokine receptor 2): IEP PMID:24462503
- Cilp (cartilage intermediate layer protein): ISO from CTD; ISO from ClinVar | susceptibility, ISO from OMIM
- Col11a1 (collagen type XI alpha 1 chain): ISO from CTD; ISO from OMIM; ISO from ClinVar PMID:17576681
- Col1a1 (collagen type I alpha 1 chain): ISO PMID:15994869
- Col9a3 (collagen type IX alpha 3 chain): ISO from CTD; ISO from OMIM; ISO from ClinVar PMID:25741868
- Gdnf (glial cell derived neurotrophic factor): ISO PMID:37888810
- Hif1a (hypoxia inducible factor 1 subunit alpha): IEP PMID:21243740
- Mir155 (microRNA 155): ISO PMID:27227700 | treatment, ISO PMID:27227700
- Thbs2 (thrombospondin 2): ISO from CTD; ISO from ClinVar PMID:28492532 | susceptibility, ISO from OMIM

Shown not to apply (1):
- Col1a1 : no association, ISO PMID:18694864

Further genes annotated to more specific terms (15):
Akt1 Igf1 Vdr Gc Kmt2d Cx3cl1 Mir223 Apoa4 Htr2a Tnf Cx3cr1 Tnfrsf1b Il1rl1 Ctsl Il33
